microRNA set: transverse filament (GO:0000802)
Species: Mus musculus
Database: miEAA, GO Annotations indirect mature

microRNAs (1):
- mmu-miR-124-3p
